Gene list: lysosomal transport (GO:0007041)
Species: Caenorhabditis elegans
Database: WormEnrichr library GO Biological Process GeneRIF
Set type: genes linked to the term through PubMed papers that mention both

Genes (30):
- tat-1 (Phospholipid-transporting ATPase tat-1)
- lrk-1 (Leucine-rich repeat serine/threonine-protein kinase 1)
- mir-51 (ncRNA)
- haf-4 (ABC-type antigen peptide transporter)
- vps-18 (Vacuolar protein sorting-associated protein 18 homolog)
- mrp-4 (Multidrug resistance-associated protein 1)
- lgg-1 (Protein lgg-1)
- laat-1 (Lysosomal amino acid transporter 1)
- hgrs-1 (Hepatocyte growth factor-regulated tyrosine kinase substrate)
- stam-1 (Signal transducing adapter molecule 1)
- lgg-2 (Protein lgg;Protein lgg-2)
- unc-46 (Lysosome-associated membrane glycoprotein 5)
- glo-4 (X-linked retinitis pigmentosa GTPase regulator homolog)
- pkd-2 (Polycystin-2)
- mir-60 (ncRNA)
- daf-16 (Forkhead box protein O)
- bec-1 (Beclin homolog)
- daf-2 (Insulin-like receptor subunit beta;Protein kinase domain-containing protein;receptor protein-tyrosine kinase)
- vps-51 (Vacuolar protein sorting-associated protein 51 homolog)
- arl-8 (ADP-ribosylation factor-like protein 8B)
- spe-39 (Spermatogenesis-defective protein 39)
- cpl-1 (Cathepsin L-like)
- vps-41 (Vacuolar protein sorting-associated protein 41 homolog)
- srp-2 (Serpin domain-containing protein)
- cup-5 (Polycystin cation channel PKD1/PKD2 domain-containing protein)
- haf-9 (ABC-type antigen peptide transporter)
- pugs-5 (Protein upregulated in glial subsets pugs-5)
- unc-50 (Protein unc-50)
- lov-1 (Location of vulva defective 1)
- tbc-8 (Rab GTPase-activating protein tbc-8)
